regulation of hemopoiesis
Mus musculus, miEAA, miRPathDB GO Biological process mature

microRNAs (10):
mmu-miR-135a-5p, mmu-miR-135b-5p, mmu-miR-23a-3p, mmu-miR-23b-3p, mmu-miR-3078-5p, mmu-miR-449b, mmu-miR-449c-5p, mmu-miR-511-5p, mmu-miR-532-5p, mmu-miR-582-5p
